# ERBB2 signaling pathway

Organism: Bos taurus
Source: Gene Ontology annotations
Aspect: biological process
Evidence codes: IEA electronic annotation

The series of molecular signals initiated by binding of a ligand to the tyrosine kinase receptor ERBB2 on the surface of a cell. The pathway ends with regulation of a downstream cellular process, e.g. transcription. ERBB2 receptors are themselves unable to bind to ligands, but act as a signal-amplifying tyrosine kinase within a heterodimeric pair.

Genes annotated directly (1):
- ERBB2 (erb-b2 receptor tyrosine kinase 2): involved in, IEA

Further genes annotated to more specific terms (8):
AREG, BTC, EGFR, EREG, HBEGF, MAPK3, MYOC, RAF1

Identifier: GO:0038128
Synonyms: ERBB2 signalling pathway; HER2 signaling pathway; NEU signaling; receptor tyrosine-protein kinase erbB-2 signaling pathway
Parent terms: is a ERBB signaling pathway
Child terms with annotated genes: ERBB2-ERBB3 signaling pathway (4); ERBB2-EGFR signaling pathway (6); ERBB2-ERBB4 signaling pathway (3)
